Set: Ganglioside GT3 (d18:0/14:0)
Species: Homo sapiens
Database: Harmonizome dataset HMDB Metabolites of Enzymes
Link: http://www.hmdb.ca/metabolites/HMDB12053
Set type: metabolite
Association: protein-metabolite associations by manual literature curation
Measurement: association by literature curation

Genes (39):
- B3GALT5 (beta-1,3-galactosyltransferase 5)
- B3GNT5 (UDP-GlcNAc:betaGal beta-1,3-N-acetylglucosaminyltransferase 5)
- CD1A (CD1a molecule)
- CD1B (CD1b molecule)
- CD1C (CD1c molecule)
- CD1D (CD1d molecule)
- CD1E (CD1e molecule)
- CPTP (ceramide-1-phosphate transfer protein)
- GBA2 (glucosylceramidase beta 2)
- GBGT1 (globoside alpha-1,3-N-acetylgalactosaminyltransferase 1 (FORS blood group))
- GLTP (glycolipid transfer protein)
- GLTPD2 (glycolipid transfer protein domain containing 2)
- GM2A (ganglioside GM2 activator)
- GPAA1 (glycosylphosphatidylinositol anchor attachment 1)
- LBP (lipopolysaccharide binding protein)
- NPC2 (NPC intracellular cholesterol transporter 2)
- PIGA (phosphatidylinositol glycan anchor biosynthesis class A)
- PIGB (phosphatidylinositol glycan anchor biosynthesis class B)
- PIGC (phosphatidylinositol glycan anchor biosynthesis class C)
- PIGF (phosphatidylinositol glycan anchor biosynthesis class F)
- PIGG (phosphatidylinositol glycan anchor biosynthesis class G (EMM blood group))
- PIGH (phosphatidylinositol glycan anchor biosynthesis class H)
- PIGK (phosphatidylinositol glycan anchor biosynthesis class K)
- PIGL (phosphatidylinositol glycan anchor biosynthesis class L)
- PIGM (phosphatidylinositol glycan anchor biosynthesis class M)
- PIGN (phosphatidylinositol glycan anchor biosynthesis class N)
- PIGO (phosphatidylinositol glycan anchor biosynthesis class O)
- PIGP (phosphatidylinositol glycan anchor biosynthesis class P)
- PIGQ (phosphatidylinositol glycan anchor biosynthesis class Q)
- PIGS (phosphatidylinositol glycan anchor biosynthesis class S)
- PIGT (phosphatidylinositol glycan anchor biosynthesis class T)
- PIGU (phosphatidylinositol glycan anchor biosynthesis class U)
- PIGV (phosphatidylinositol glycan anchor biosynthesis class V)
- PIGW (phosphatidylinositol glycan anchor biosynthesis class W)
- PIGX (phosphatidylinositol glycan anchor biosynthesis class X)
- PIGY (phosphatidylinositol glycan anchor biosynthesis class Y)
- PIGZ (phosphatidylinositol glycan anchor biosynthesis class Z (Gwada blood group))
- PLEKHA8 (pleckstrin homology domain containing A8)
- PLEKHA8P1 (pleckstrin homology domain containing A8 pseudogene 1)
